# underpinning

Organism: Homo sapiens
Source: Harmonizome dataset GeneRIF Biological Term Annotations
Set type: biological term
Association: gene-biological term associations from literature-supported statements describing functions of genes
Measurement: association by literature curation

Genes (8):
- APOE (apolipoprotein E)
- EGFR (epidermal growth factor receptor)
- ERBB2 (erb-b2 receptor tyrosine kinase 2)
- FLII (FLII actin remodeling protein)
- HSD11B1 (hydroxysteroid 11-beta dehydrogenase 1)
- NET1 (neuroepithelial cell transforming 1)
- PTGS2 (prostaglandin-endoperoxide synthase 2)
- SPP1 (secreted phosphoprotein 1)
